Set: OE21
Species: Homo sapiens
Database: Harmonizome dataset DepMap CRISPR Gene Dependency
Link: https://depmap.org/portal/cell_line/ACH-000544
Set type: cell line
Association: gene-cell line associations by sensitivity of cell line to gene knockdown
Measurement: relative cell proliferation

Genes (387):
LRRC51, LANCL2, IFNL2, SUMF2, CHM, SMURF1, CTH, E2F4, PHKG1, GABRG1, TRAPPC14, IRF2, ARHGAP21, DIRAS3, AP2A1, ALKBH4, G3BP1, TMEM220, SPACDR, TAGLN3, TMEM182, TRIB1, SLC22A15, SACK1D, LRWD1,
CTTN, ARHGAP5, COX4I2, IL36G, C1orf52, OR2AE1, BAMBI, OR5H14, CABP2, MUSK, KPNA7, TMEM39A, CMTM1, FERMT1, RAB34, CTSF, SMAP2, PLEKHB2, MGA, PAQR8, PSRC1, POGLUT1, KLHL12, KCTD7, NUPR2,
WIZ, OR6B1, ZNF713, TMCO5A, EDF1, TM2D1, SLC35A1, ZSCAN25, ACP5, ANP32B, CAPRIN1, E2F2, MS4A5, MAB21L3, ZNF169, ATG101, ZNF727, ARRB2, DGKQ, ZNF461, LITAF, ZNF394, ADAM10, CALN1, AP4S1,
SGIP1, TMEM252, CAPZA1, TFG, SOX2, B3GNT5, OR4D10, RAB5C, MANSC4, CGGBP1, CARNMT1, ZNF32, OR4F6, TM9SF2, CEMIP2, DSG2, PPP1R26, IQGAP1, ERBB3, GABRB3, TMEM127, DNAJC10, TSTD2, PPP1R35, EPS15,
NDRG4, MIPOL1, BBS1, PYY, MARF1, ADCY4, ZNF462, CNOT10, AP4M1, OR10G3, TDP2, OR6K2, SLC35A5, HNRNPF, ESCO1, RNF181, TUT7, IL38, OR1A2, MT1H, NFE2L2, TSPAN5, CENPQ, NYAP1, OR13A1,
CSF1R, OR10Z1, DERL1, TM2D2, RIIAD1, PBRM1, RAPGEFL1, LEMD3, TNFSF13, TSLP, API5, TMT1B, OR7G3, TGFBRAP1, OR1L1, KRCC1, MPEG1, RMDN2, SNTA1, CAMSAP3, SLC25A46, YIPF1, FAM120A, SERPINB5, CHAD,
ENOPH1, S100PBP, KIF3B, RASGRP2, ATP6V0E1, MSANTD3, DMTF1, LENEP, ATXN7L2, RIOK3, TRMT10A, PVRIG, CFAP97D1, VOPP1, LIN54, MYSM1, RAB41, CHST10, YIPF6, UBE2G2, STK40, PLEK2, MBLAC1, CEP135, TMF1,
SPANXN5, C14orf119, DEPDC4, AUP1, GPSM2, KIF2C, MAPRE1, YIF1A, OR1F1, LCE1D, ZBED8L, COP1, IFNA7, TMEM101, ITGB7, RNASE13, TARBP2, WIPF2, DIO1, OR8U1, DDX19A, FAM186B, FOXD4L5, SEPTIN14, AQP2,
GRK2, S100A9, SLC33A1, JPH4, SLC22A17, PIAS4, KHSRP, RANBP3L, LRRC39, FIG4, ZC3H15, NPTX1, ZIK1, FUBP1, MORC2, OR9Q2, CLPB, FOXK1, MTARC2, GALNT5, ZZZ3, MZT2B, BMP5, HIP1, TIMM17A,
RAB9B, ZNF792, ACHE, REXO2, IL36A, STX19, LGALS2, CCNDBP1, ARSB, PABIR1, CCDC175, TMEM209, DRG1, RALGAPA1, DEFB119, VPS8, ZNF239, RNLS, BIRC2, SPINK14, CEP295NL, ITGB1, ITIH1, OTUD5, ZFP69,
FRRS1L, TEX101, CDC42EP2, PNKD, COMMD7, EGFR, DQX1, SNX32, RCVRN, TTC5, NADSYN1, CD151, PRKRIP1, GPCPD1, IQGAP2, FKBP9, CHCHD3, KMT2E, HSPA14, CBX2, ZNF319, FBXO22, MTNAP1, FGF21, ULK2,
TRIP13, TM2D3, CORO1C, FAM222B, CCDC32, MYO9B, FBXO39, B3GNT2, LCE3E, LARP4, UGCG, TMC5, NPC1, POTEH, SLC6A8, STRIP1, SERINC3, SLC25A5, PUS7L, CCNB1IP1, BRMS1, APOA2, THTPA, ZSWIM8, MRPS18C,
SH3PXD2A, CARMIL3, SLC35A2, FADD, CKS2, PBXIP1, RHOB, IPO4, RETN, TFB1M, RHBDL3, WASL, TGIF1, PPP2R1B, CEP295, SMC1B, LRRC17, EHMT1, ACY3, ZNF789, CZIB, TEKT4, SNRPN, ZNF791, H3-4,
H2BC18, MPP3, PNRC2, HENMT1, RDH8, AKNAD1, OR1L3, OR7C1, PCK2, LTB4R, C2orf76, BAG2, FAM107A, GET4, GPR176, CSAD, FKBP1B, KRT83, FHL1, USP19, LEMD2, AVEN, NCOA4, OR4D2, CEP97,
CLEC6A, OR9K2, FMO5, KIR3DL1, SLC36A2, PELI3, NODAL, KRTAP5-9, ATP7A, DNAJC30, CNEP1R1, MAPDA, CCP110, DRAM2, NKAPD1, KLHL40, SLC25A41, NSUN3, FRMD3, CCNY, HRH4, BICRAL, AMIGO1, ANKS1B, RAD54L,
CAMSAP2, VPS37D, SLC2A13, GUCA1B, USP15, OR6C3, RAB18, MROH9, OR1A1, KCNB2, CYTH1, TSLIG2
